Set: CAL51-breast
Species: Homo sapiens
Database: Enrichr library Achilles fitness
Set type: genes whose shRNA knockdown changes the fitness of a cancer cell line more than in other lines
Resource: http://www.broadinstitute.org/achilles

Fitness increased (84):
UBE2J1, PAN3, CBFA2T3, BBX, ADAM9, GATM, KAT2A, UBE4B, TACC3, GPR141, GRIN1, FAF2, TMED2, LRP11, PDCD1, ENAM, CDH6, OR51V1, SGIP1, PEX11B, TLR4, LZIC, IL25, GAP43, MYL12A,
RGS18, MITF, APOA5, IL36A, EOMES, ZNF79, IL1RAP, PGAM1, TCF19, AGAP6, FUT8, BRCC3, AVIL, ZNRF2, LAD1, EFCAB3, SLC6A7, SYNPR, SCAP, ATP5MC3, BCL7C, EED, OR1G1, ZNF208, FAF1,
MAP3K7, API5, ADNP, TXNDC8, DMAC2L, WIF1, GTF2IRD1, ZFAND3, ADAMTS1, U2SURP, ACBD3, AGAP7P, SLC10A6, FBXO21, SEC23A, ARHGEF25, TGFA, SYCP2L, SLC34A2, NECTIN4, HOXA13, TPST2, ALDH7A1, H2BC14, FERMT1,
MAN1A2, CYP2R1, PSMC4, LIMD1, CLCA4, SACS, ADI1, GATAD2A, MYL12B

Fitness decreased (117):
STEAP3, NCBP2, NDC1, LILRA3, CNNM4, ABHD16B, POLR2K, PAPPA, S100A4, NME3, IL4, LOC100506859, SPSB1, COPE, IL7R, DNAI1, RASL10A, CLSTN2, RCN2, GAD2, KDM3B, RETSAT, CYC1, POLR3B, PSMA7,
RHOA, OPN1LW, P2RY11, CDK9, KLF13, PLEKHG3, KCNA6, NR1H3, NUP155, ARID1B, P2RY10, HNF4G, LOC647208, ITPKA, FOXD3, CTU1, CRK, OPN1MW, PSIP1, MDM4, ALKBH7, INA, TTLL1, CASP2, HNRNPA1,
PRKAR1A, SATL1, POMC, AIPL1, CCNB1IP1, CLK3, OPN1MW2, TAF11, THADA, DLST, PAX8, RAB21, PPRC1, PRDM5, TAF8, PLAAT1, H2AC6, ZNF329, ABCB7, KAT5, KIF16B, CTPS2, C6orf118, PDE7B, ATP1B1,
CRNN, ZNF211, MAGED1, POLR2B, EIF5A, HNRNPA1P10, MOB3A, PRPF6, MAP3K8, HRK, HOXC13, AP2S1, ZNF672, ECH1, TRIM24, IMPACT, GOPC, ATXN7, NRL, EFEMP2, GSTP1, GPN3, KMT2C, EIF5AL1, SPR,
INSM2, CLPB, SLC37A1, HOXD11, SMARCA4, TCF3, RPP40, HRH2, PPAN-P2RY11, PARP10, HNRNPA1L2, PTGFR, PLPP2, TFB1M, OIT3, SLC30A8, NOP16
